microRNA set: LINC00483
Species: Homo sapiens
Database: miEAA, NPInter mature

microRNAs (1):
- hsa-miR-144-3p
